kidney Wilms tumor
Homo sapiens, GenCC gene-disease validity submissions

Identifier: MONDO:0019004

Genes (3):
- TRIM28 (tripartite motif containing 28): supportive (autosomal dominant, Orphanet) PMID:29912901
- TRIP13 (thyroid hormone receptor interactor 13): supportive (autosomal dominant, Orphanet) PMID:28553959
- CTR9 (CTR9 component of Paf1/RNA polymerase II complex): supportive (autosomal dominant, Orphanet) PMID:25099282 PMID:39293508
